# response to polycyclic arene

Organism: Rattus norvegicus
Source: Gene Ontology annotations
Aspect: biological process
Evidence codes: IEP expression pattern

Any process that results in a change in state or activity of a cell or an organism (in terms of movement, secretion, enzyme production, gene expression, etc.) as a result of a polycyclic arene stimulus.

Genes annotated directly (1):
- Enpp2 (ectonucleotide pyrophosphatase/phosphodiesterase 2): involved in, IEP PMID:25490995

Further genes annotated to more specific terms (18):
- Ahr (aryl hydrocarbon receptor)
- Chka (choline kinase alpha)
- Cyp1a1 (cytochrome P450, family 1, subfamily a, polypeptide 1)
- Cyp1b1 (cytochrome P450, family 1, subfamily b, polypeptide 1)
- Cyp2e1 (cytochrome P450, family 2, subfamily e, polypeptide 1)
- Cyp4a3 (cytochrome P450, family 4, subfamily a, polypeptide 3)
- Cyp4f37 (cytochrome P450, family 4, subfamily f, polypeptide 37)
- Cyp4f4 (cytochrome P450, family 4, subfamily f, polypeptide 4)
- Cyp4f5 (cytochrome P450, family 4, subfamily f, polypeptide 5)
- Ephx2 (epoxide hydrolase 2)
- Hmox1 (heme oxygenase 1)
- Nppa (natriuretic peptide A)
- Nppb (natriuretic peptide B)
- Orm1 (orosomucoid 1)
- Ugt1a6a (UDP glucuronosyltransferase family 1 member A6a)
- Ugt1a7c (UDP glucuronosyltransferase 1 family, polypeptide A7C)
- Ugt1a8 (UDP glucuronosyltransferase family 1 member A8)
- Ugt1a9 (UDP glucuronosyltransferase family 1 member A9)

Identifier: GO:1903165
Parent terms: is a response to chemical
Child terms with annotated genes: cellular response to polycyclic arene (2); response to 3-methylcholanthrene (18)
